Gene list: aggrephagy
Species: Homo sapiens
Database: Harmonizome dataset GO Biological Process Annotations 2023
Description: Selective degradation of protein aggregates by macroautophagy. (Gene Ontology, GO_0035973)
Link: http://amigo.geneontology.org/amigo/term/GO_0035973
Set type: biological process
Association: gene-biological process associations from curated gene annotations
Measurement: association by literature curation

Genes (7):
- UBQLN1 (ubiquilin 1)
- ATG5 (autophagy related 5)
- SQSTM1 (sequestosome 1)
- WDFY3 (WD repeat and FYVE domain containing 3)
- MAP1LC3C (microtubule associated protein 1 light chain 3 gamma)
- ACBD5 (acyl-CoA binding domain containing 5)
- WDR81 (WD repeat domain 81)
